# ABarappapa

Organism: Caenorhabditis elegans
Source: Alliance of Genome Resources curated wild-type expression

embryonic cell

Genes expressed here (2):
- egl-18 (Putative transcription factor egl-18): (Nematoda Life Stage, in situ reporter) PMID:11532911
- elt-6 (Transcription factor elt-6): (Nematoda Life Stage, in situ reporter) PMID:11532911

Identifier: WBbt:0006230
Parent terms: is a embryonic cell
